# Lrpprc

Organism: Mus musculus
Source: miEAA, NPInter mature

microRNAs (9):
mmu-miR-6369, mmu-miR-877-5p, mmu-miR-24-3p, mmu-miR-493-3p, mmu-miR-28a-5p, mmu-miR-501-3p, mmu-miR-708-5p, mmu-miR-490-3p, mmu-miR-500-3p
